Organism: Canis lupus familiaris
Source: Gene Ontology annotations
Aspect: biological process
Evidence codes: IBA biological aspect of ancestor; IEA electronic annotation

Genes annotated directly (2):
- PEX1 (peroxisomal biogenesis factor 1): involved in, IBA; IEA
- PEX6 (peroxisomal biogenesis factor 6): involved in, IBA; IEA

Genes annotated directly: involved in, IEA (4):
ANGPTL4, MYOD1, UBXN2B, VCP

GO term: protein unfolding
The process of assisting in the disassembly of non-covalent linkages in a protein or protein aggregate, often where the proteins are in a non-functional or denatured state.
Identifier: GO:0043335
Parent terms: is a cellular process
